Organism: Homo sapiens
Source: Harmonizome dataset HMDB Metabolites of Enzymes
Set type: metabolite
Association: protein-metabolite associations by manual literature curation
Measurement: association by literature curation

Genes (34):
- DGAT2 (diacylglycerol O-acyltransferase 2)
- LIPC (lipase C, hepatic type)
- MOGAT1 (monoacylglycerol O-acyltransferase 1)
- APOB (apolipoprotein B)
- APOA1 (apolipoprotein A1)
- CEL (carboxyl ester lipase)
- APOE (apolipoprotein E)
- LIPF (lipase F, gastric type)
- DGAT1 (diacylglycerol O-acyltransferase 1)
- APOA5 (apolipoprotein A5)
- APOC3 (apolipoprotein C3)
- MOGAT3 (monoacylglycerol O-acyltransferase 3)
- CPT1A (carnitine palmitoyltransferase 1A)
- SLC27A1 (solute carrier family 27 member 1)
- LIPE (lipase E, hormone sensitive type)
- CPT1B (carnitine palmitoyltransferase 1B)
- PNLIPRP2 (pancreatic lipase related protein 2 (gene/pseudogene))
- CPT2 (carnitine palmitoyltransferase 2)
- PNPLA4 (patatin like domain 4, phospholipase and triacylglycerol lipase)
- PNPLA3 (patatin like domain 3, 1-acylglycerol-3-phosphate O-acyltransferase)
- MTTP (microsomal triglyceride transfer protein)
- MGLL (monoglyceride lipase)
- P4HB (prolyl 4-hydroxylase subunit beta)
- PLB1 (phospholipase B1)
- LPL (lipoprotein lipase)
- MOGAT2 (monoacylglycerol O-acyltransferase 2)
- APOA4 (apolipoprotein A4)
- PNLIP (pancreatic lipase)
- LIPA (lipase A, lysosomal acid type)
- LIPG (lipase G, endothelial type)
- CD36 (CD36 molecule (CD36 blood group))
- CETP (cholesteryl ester transfer protein)
- CES1 (carboxylesterase 1)
- PNLIPRP1 (pancreatic lipase related protein 1)

Gene set: TG(18:2(9Z,12Z)/18:3(9Z,12Z,15Z)/20:3n6)
Link: http://www.hmdb.ca/metabolites/HMDB52744
